Set: Other and unspecified disorders of the nervous system
Species: Homo sapiens
Database: Enrichr library PheWeb 2019
Set type: genes mapped to variants associated with a trait
Resource: http://pheweb.sph.umich.edu/

Genes (22):
AC009365.3 ARL5B CHCHD3 DPP6 EPC2 EPM2A FBXO30 FRMD4A IGFBP7 KCNJ6 KIF5C LRRC4C MEF2C MNX1 NRSN1 PTGER4 SHPRH SHROOM3 TMTC2 TPK1 USP24 ZNF385D
